microRNA set: intracellular mRNA localization (GO:0008298)
Species: Homo sapiens
Database: miEAA, GO Annotations indirect mature

microRNAs (2):
hsa-miR-192-5p, hsa-miR-186-5p
